Gene set: quantitative traits
Species: Homo sapiens
Database: Harmonizome dataset GAD Gene-Disease Associations
Description: disease cluster belonging to disease group other (Genetic Association Database)
Set type: disease
Association: gene-disease associations curated from genetic association studies
Measurement: genetic association by data aggregation from genome-wide association and other genetic association studies

Genes (28):
ADARB2, APOC1, APOC2, APOC4, APOE, ARHGAP15, BLOC1S3, CACNB2, CASR, CERT1, CLCNKB, CUBN, EXOC3L2, FKBP1B, FKBP4, HEMGN, HMGCR, ITGA8, MGAT1, SCHIP1, SDK1, SLC12A1, SPPL3, TOMM40, TRIM24,
TRMO, UBE3C, UBXN2A
